ZNF474 (zinc finger protein 474)
Homo sapiens, ChEA3 tissue library, osteoblast

Content: genes co-expressed with the factor in samples of this tissue

Co-expressed genes (300):
PPP1R14C, RET, LCN1, CLDN14, MGAT5, CH17-13I23.2, IL13RA2, RP1-229K20.5, SPINT4, NTS, OFD1P5Y, ADGRL4, ERO1A, TREM1, SRD5A3, AQP10, TPBGL, ISM2, KRT33B, C2orf72, PFKFB3, CREG2, PCOLCE2, LINC03040, CA9,
RP11-155G14.5, NMNAT2, GFRA2, FGL2, RPL17P50, ENO2, DLX4, CTB-60B18.17, ENKUR, OR1J4, SERPINE1, LRRC10B, DLK1, RHCG, KISS1R, NDRG1, PLAT, SLAMF9, MTND2P19, SLC6A8, HILPDA, SLC6A4, MMP19, CTB-60B18.15, EIF4EP4,
IGSF9B, DHRS9, SYT7, ITPR1, KCTD11, MMP10, COL22A1, IL33, PTPRH, LHB, GYS1, ANPEP, ADTRP, GBE1, IGLON5, ATG9B, ZP1, CCT6P4, F3, DAW1, MUC13, PLOD2, GRB14, TIMP3, ANGPTL4,
ADPRHL1, LCE3D, RP11-441M10.1, PLA2G2A, SLC2A13, NPTX1, EFNA3, NTF4, COXFA4L2, CD55, C10orf90, TEK, SLC16A1, SYTL3, KCNC4, DLX3, KRT18P56, PFKFB4, SLC2A5, ATP1A3, OR1J2, GPER1, PTPN22, CNOT8, AKR7A2P1,
EEF1A2, PGK1, ADRA2B, GPI, ADAM1A, CASKIN1, LOX, LRRC8C, ALK, BRD7P6, CRLF1, TSKS, CTB-60B18.6, TCAF2P1, IFNE, CDA, MCHR1, ZNF395, PPP1R3G, OR1Q1, DNASE1L3, OLFM1, STK35, RNF185, VKORC1,
CGB3, ERRFI1, PDE4C, RP11-304F15.5, BMP6, KCNA7, P4HA1, P4HA2, CAMKK1, S100B, AGPAT4, SPAG4, CA12, APLN, SLC8A3, UAP1, CFAP20DC, GRIN1, ANO7, HLA-J, BNIP3, SLC38A5, RP11-196G11.1, CTAGE6, MT3,
PGF, GABBR2, FIBCD1, RIMKLA, GPR146, FAM162A, HLA-G, HMOX1, CTB-60B18.10, RP11-432I13.6, ADGRF4, SLC2A1, ARFGEF3, FCF1P8, BICDL2, NXPH4, RP11-491H9.4, SLCO4A1, RAB40C, MXI1, FAM13A, ICAM5, ALDOC, DDX41, RP11-1G11.2,
ZNF680P1, OSCAR, RP11-61L23.2, FRMPD4, CREB5, BPNT2, OR4D6, ZPLD1, B4GALT4, ASCL2, PAQR9, CPOX, SYNGR3, PMEPA1, SMIM10L2A, FGF11, SYNPO, XXBAC-BPG541D20.6, XXBAC-BCX360G3.2, XXBAC-BPG554J19.2, DEPP1, DUX4L16, ESYT3, STC1, LLPHP1,
RP11-686N4.1, TSPY2, ASPH, HSD3B7, AC008694.3, QRFP, ERGIC1, GPAM, CGB2, PTHLH, ISLR2, ZSWIM5, PAICSP6, SDAD1P4, ADSS1, HK2, NIM1K, CRACR2B, TAF9B, HTR5A, LOXL3, ANKRD37, C12orf56, PODXL, CFAP96,
ALG1L2, STAC2, TSPAN13, PKP3, LY6K, ACOT11, CTB-60B18.22, ZBTB8OSP1, RPSAP52, PRELP, VEGFA, GJC2, NT5E, BNIP3L, ANGPTL6, SPRY3, PLOD1, WFIKKN1, SLC35E1, TPD52, MYOM3, KRT8P43, ECEL1, SMIM21, PLCZ1,
TSKU, RP11-372E1.7, LXN, KDM3A, CGB8, IGFBP3, GRIA3, KRT15, FAM43B, MTND1P34, AC002523.1, AC006335.10, AC009491.2, AC062016.1, AC062022.1, AC069513.1, AC097533.1, AC133104.2, APCS, ARAFP1, ARHGAP42P1, BNIP3P35, C11orf98P1, CDY2A, CDY6P,
CFC1B, CYP2A7P1, DEFB107A, DPPA2P4, FAM90A16, GNPATP, GPR42, HIGD1AP6, HMGN1P32, HSFY6P, IFNA14, IGHV3-37, IGHVIV-44-1, IGKV1OR2-6, IGLV3-7, IGLV4-69, KB-1073A2.1, KIR2DS2, KRT16P2, LL22NC03-84E4.8, MTCO3P31, MTCYBP1, MTND3P8, MTND6P11, MTND6P12
